# roles

Organism: Homo sapiens
Source: Harmonizome dataset GeneRIF Biological Term Annotations
Set type: biological term
Association: gene-biological term associations from literature-supported statements describing functions of genes
Measurement: association by literature curation

Genes (2512):
A2M, ABCA1, ABCA2, ABCB1, ABCB11, ABCB5, ABCC1, ABCC2, ABCC3, ABCC4, ABCC6, ABCG2, ABHD5, ABL1, ABR, ACACB, ACAN, ACE, ACE2, ACKR2, ACKR3, ACTA1, ACTA2, ACTB, ACTC1,
ACTN3, ACTN4, ACTR3, ACVR1C, ACVRL1, ADAM10, ADAM17, ADAM22, ADAM33, ADAMTS13, ADAMTS4, ADAR, ADCY1, ADCY8, ADCYAP1, ADD1, ADD3, ADGRB1, ADGRG1, ADH1B, ADH1C, ADIPOQ, ADIPOR1, ADIPOR2, ADM,
ADM2, ADORA3, ADRA1D, ADRB1, ADRB2, AFF1, AGER, AGL, AGPAT2, AGT, AGTR1, AGTR2, AHCYL1, AHI1, AHR, AHRR, AHSG, AHSP, AICDA, AIFM1, AIM2, AIMP1, AIP, AIPL1, AIRE,
AKAP5, AKR1C1, AKR1C2, AKR1C3, AKT1, AKT2, AKT3, ALDH1A1, ALDH1A3, ALDH2, ALK, ALOX12B, ALOX5, ALOX5AP, ALOXE3, ALPL, ALS2, AMFR, AMH, AMOT, ANG, ANGPT1, ANGPT2, ANGPTL3, ANGPTL4,
ANGPTL8, ANK2, ANKRD1, ANP32A, ANP32B, ANPEP, ANXA1, ANXA2, ANXA2R, ANXA6, ANXA7, AOC3, AP3B1, APBA1, APBA2, APBB1, APC, APEX1, APLN, APLP2, APOA1, APOA4, APOA5, APOB, APOBEC3B,
APOBEC3C, APOBEC3F, APOBEC3G, APOC3, APOE, APOH, APOL1, APP, APPL1, AQP1, AQP2, AQP3, AQP4, AQP5, AR, AREG, ARF6, ARFGAP1, ARFGAP2, ARFGAP3, ARFGEF1, ARFGEF2, ARHGDIB, ARHGEF4, ARID1A,
ARID3A, ARID3B, ARL2, ARL5A, ARMS2, ARNT, ARPC2, ARRB1, ARRB2, AS3MT, ASAH1, ASAH2, ASAP3, ASCL4, ASGR1, ASIC1, ASIC2, ASIC3, ASNS, ASPN, ATAT1, ATF2, ATF4, ATF6, ATG16L1,
ATG4D, ATG5, ATM, ATOX1, ATP1A1, ATP2A2, ATP2A3, ATP2B1, ATP2B2, ATP2C1, ATP6AP1, ATP6AP2, ATR, ATRX, ATXN1, ATXN2, ATXN3, ATXN7L3B, AURKA, AURKB, AVP, AVPR1A, AVPR2, AXIN1, AXIN2,
AXL, B2M, BAALC, BAAT, BACE1, BAD, BAK1, BANF1, BANK1, BANP, BAP1, BARD1, BASP1, BAX, BAZ1A, BAZ1B, BCAR1, BCAR3, BCHE, BCKDHB, BCL10, BCL11B, BCL2, BCL2L1, BCL2L11,
BCL6, BCR, BDNF, BECN1, BEST1, BEST2, BID, BIK, BIN1, BIN3, BIRC2, BIRC5, BIRC7, BLK, BLM, BLOC1S1, BMAL1, BMI1, BMP1, BMP15, BMP2, BMP4, BMP6, BMP6P1, BMP7,
BMPR1A, BMPR1B, BMPR2, BMX, BOK, BRAF, BRAT1, BRCA1, BRCA2, BRD1, BRD2, BRD4, BRD7, BRI3, BSCL2, BSG, BTG1, BTK, BTLA, BTN3A2, BUB1, BUB1B, BUB3, BYSL, C1QBP,
C1QTNF3, C3, C4A, C4BPB, C5, C5AR1, C5AR2, C8A, C8B, C8G, CA13, CA2, CA9, CABP1, CACNA1A, CACNA1C, CACNA1D, CACNA1E, CACNA1H, CADM1, CALCA, CALCB, CALCRL, CALM1, CALR,
CALY, CAMK1, CAMK1D, CAMKK2, CAMP, CAPN1, CAPN10, CAPN2, CARD8, CARTPT, CASP1, CASP10, CASP2, CASP3, CASP8, CASP9, CASR, CASZ1, CAT, CAV1, CBFB, CBL, CBLB, CBR1, CBR3,
CBS, CBX1, CBX3, CBX5, CC2D1A, CCAR2, CCDC134, CCDC8, CCDC88A, CCL1, CCL16, CCL18, CCL19, CCL2, CCL28, CCL3, CCL4, CCL5, CCL7, CCN1, CCN2, CCN3, CCN4, CCN5, CCN6,
CCNB1, CCND1, CCND3, CCNE1, CCNG1, CCNG2, CCP110, CCR1, CCR2, CCR5, CCR6, CCR7, CD14, CD1A, CD1D, CD2, CD200, CD200R1, CD207, CD209, CD22, CD24, CD244, CD247, CD27,
CD274, CD28, CD300A, CD300C, CD300LB, CD302, CD33, CD34, CD36, CD38, CD3G, CD4, CD40, CD40LG, CD44, CD46, CD5, CD52, CD55, CD59, CD5L, CD74, CD80, CD81, CD86,
CD9, CDC20, CDC25B, CDC42, CDH1, CDH2, CDH5, CDK1, CDK2, CDK4, CDK5, CDK5R1, CDK6, CDK8, CDK9, CDKAL1, CDKN1A, CDKN1B, CDKN1C, CDKN2A, CDKN2B, CDKN2C, CDX2, CDY1, CEACAM1,
CEBPA, CEBPB, CEMIP, CENPS, CENPW, CEP290, CERK, CERS1, CES1, CES2, CFH, CFL1, CFTR, CGA, CGB3, CHD7, CHEK1, CHEK2, CHEK2P2, CHGA, CHGB, CHI3L1, CHIT1, CHKA, CHKB,
CHRM1, CHRM3, CHRNA3, CHRNA5, CHRNA7, CHRNB2, CHST11, CHST12, CHST14, CHUK, CIAPIN1, CIBAR1, CIDEA, CIDEC, CIP2A, CKAP5, CKM, CLCA1, CLCA4, CLCN3, CLCN7, CLCNKA, CLCNKB, CLDN3, CLEC16A,
CLEC2D, CLEC7A, CLIC4, CLIP1, CLOCK, CLSPN, CLU, CMA1, CMKLR1, CMTM3, CNPY3, CNPY4, CNR1, CNR2, CNTN3, CNTRL, COG5, COG7, COIL, COL11A1, COL18A1, COL1A1, COL4A1, COL5A1, COL7A1,
COL9A1, COMMD1, COMP, COMT, COPS3, COQ10A, COTL1, CP, CPAP, CPB2, CPT1A, CRB1, CREB1, CREBBP, CREM, CRH, CRHR1, CRHR2, CRIPTO, CRK, CRP, CRY1, CRYAB, CSF1, CSF1R,
CSF2, CSF2RB, CSF3, CSGALNACT1, CSNK1A1, CSNK2A1, CSNK2A2, CSRP3, CST3, CSTF2, CSTF2T, CTAG1B, CTBP1, CTBP2, CTC1, CTH, CTLA4, CTNNB1, CTNNBIP1, CTNND1, CTSB, CTSE, CTSG, CTSH, CTSK,
CTSL, CTTN, CUL3, CUL4A, CUL5, CUL7, CX3CL1, CXADR, CXCL10, CXCL11, CXCL12, CXCL13, CXCL16, CXCL2, CXCL5, CXCL8, CXCL9, CXCR2, CXCR4, CXCR5, CXXC1, CYB5A, CYBA, CYBB, CYCS,
CYGB, CYLD, CYP17A1, CYP19A1, CYP1A1, CYP1A2, CYP1B1, CYP24A1, CYP27A1, CYP27B1, CYP2A13, CYP2A6, CYP2C9, CYP2D6, CYP2E1, CYP2J2, CYP2S1, CYP3A4, CYP3A5, CYP4F3, CYP4X1, CYP4Z1, CYP51A1, CYSLTR2, DAPK1,
DAPK3, DAXX, DAZAP2, DBNL, DCHS2, DCLRE1A, DCLRE1B, DCLRE1C, DCN, DCTN1, DCX, DCXR, DDB1, DDB2, DDIT3, DDIT4, DDR1, DDR2, DDX1, DDX11, DDX31, DDX39B, DDX3X, DDX5, DDX6,
DEAF1, DEFA5, DES, DGAT1, DGAT2, DHCR24, DHPS, DHX29, DHX35, DHX9, DIABLO, DIAPH1, DICER1, DIO2, DIO3, DISC1, DKC1, DKK1, DKK2, DLC1, DLG1, DLK1, DLL1, DLX3, DMD,
DMP1, DNA2, DNAJA3, DNAJB11, DNAJC10, DNAJC24, DNAJC3, DNM1L, DNM2, DNMT1, DNMT3A, DNMT3B, DOK4, DOK5, DOK7, DPF2, DPP10, DPP4, DPP8, DPP9, DPT, DPYD, DRD2, DSC2, DSG2,
DTL, DUOX2, DUSP1, DUSP5, DUSP6, DUX4L1, DYNC1I1, DYRK3, DYSF, E2F1, E2F2, E2F3, EBAG9, ECE1, ECH1, ECM1, EDN1, EDNRA, EEF1A1, EEF2K, EFEMP2, EFNB2, EGF, EGFR, EGLN1,
EGLN2, EGLN3, EGR1, EGR2, EIF2AK2, EIF2AK3, EIF2AK4, EIF2S1, EIF3A, EIF3G, EIF4E, EIF4EBP1, EIF4ENIF1, EIF4G2, EIF5A, ELANE, ELAVL1, ELMO2, ELN, ELP1, EMD, EMILIN3, EMP1, ENDOG, ENG,
ENO1, ENPEP, ENPP1, ENTPD1, EOMES, EP300, EP400, EPAS1, EPB41, EPCAM, EPHA1, EPHA3, EPHB1, EPHB3, EPHB4, EPHX1, EPHX2, EPM2A, EPO, EPOR, ERAP1, ERAP2, ERBB2, ERBB3, ERBB4,
ERCC1, ERCC2, ERCC4, ERCC6, ERCC8, ERG, ERGIC3, ERP29, ERRFI1, ERVW-1, ESPL1, ESR1, ESR2, ETS1, ETS2, ETV1, ETV4, ETV6, EVC, EVC2, EXOG, EXT1, EXT2, EYA2, EZH2,
EZR, F12, F13A1, F2, F2R, F2RL1, F2RL3, F3, F5, F7, F8, FAAP24, FABP1, FABP2, FABP3, FABP5, FABP7, FADD, FADS1, FADS2, FAM3A, FANCB, FANCD2, FAP, FAS,
FASLG, FBLN5, FBN1, FBN2, FBXL3, FBXO32, FCER1A, FCGR1A, FCGR2A, FCGR2B, FCGR3A, FCGR3B, FCRL3, FERMT1, FERMT2, FERMT3, FEZ1, FFAR4, FGA, FGB, FGF1, FGF10, FGF18, FGF19, FGF2,
FGF23, FGF3, FGF7, FGF8, FGF9, FGFR1, FGFR2, FGFR3, FGFR4, FGG, FHIT, FIP1L1, FIS1, FKBP2, FKBP4, FLG2, FLI1, FLNA, FLT1, FLT3, FLT4, FMNL2, FMNL3, FMR1, FN1,
FNTB, FOS, FOSL1, FOSL2, FOXA1, FOXC2, FOXL2, FOXM1, FOXO1, FOXO3, FOXP2, FOXP3, FOXQ1, FSCN1, FSHR, FTH1, FTMT, FUBP1, FUS, FUSE, FXN, FXYD2, FZD4, G6PC1, G6PD,
GAB1, GAB2, GABRA3, GABRQ, GACAT2, GAL, GALC, GALNT7, GALP, GAN, GANAB, GAS6, GAST, GATA1, GATA2, GATA3, GATA4, GATA6, GBA1, GBP1, GC, GCK, GCKR, GCNT1, GDF15,
GDF2, GDF3, GDF9, GDNF, GFI1, GFRA1, GGA1, GGA2, GGA3, GGCX, GH1, GHRL, GHSR, GIP, GIT1, GJA1, GJA3, GJA5, GJB2, GJD2, GLB1, GLI3, GLP1R, GLRA1, GLRX2,
GLUD1, GNA13, GNAI1, GNAI3, GNAQ, GNB3, GNE, GNPTG, GNRH2, GOLPH3, GON4L, GOT1, GP6, GPC1, GPER1, GPI, GPR132, GPR15, GPR35, GPR55, GPR65, GPR68, GPX1, GRB7, GREM1,
GRIN2B, GRIN3A, GRK2, GRN, GSAP, GSK3A, GSK3B, GSN, GSS, GSTA1, GSTM1, GSTP1, GSTT1, GTF2I, GTF2IRD1, GUCY2D, GZMA, GZMB, H2AX, H4C16, HABP2, HAMP, HAPLN1, HAS2, HASPIN,
HBA1, HBB, HBEGF, HBG1, HBG2, HCCAT5, HCK, HCRT, HDAC1, HDAC2, HDAC4, HDAC6, HELZ2, HERC2, HES1, HESX1, HEY2, HGF, HIF1A, HIF3A, HIP1, HJV, HK1, HK2, HLA-B,
HLA-DOA, HLA-DOB, HLA-DQA1, HLA-DQB1, HLA-DRB1, HLA-DRB5, HLA-G, HLCS, HMGA2, HMGB1, HMGCR, HMMR, HMOX1, HNF1A, HNF1B, HNF4A, HNRNPA1, HNRNPA2B1, HNRNPD, HNRNPK, HNRNPL, HOXA9, HOXB13, HOXD8, HP,
HPSE, HRAS, HRH1, HRH2, HS2ST1, HS6ST1, HS6ST2, HSD11B1, HSD11B2, HSF1, HSP90AA1, HSP90B1, HSPA1A, HSPA5, HSPA6, HSPA8, HSPA9, HSPB1, HSPB2, HSPB6, HSPD1, HTR2A, HTR2C, HTR3A, HTRA1,
HTRA2, HTRA3, HTT, HUWE1, HYAL1, HYPK, IAPP, IBSP, ICAM1, ICAM4, ID1, ID3, IDH1, IDH2, IDH3A, IDO1, IDO2, IER3, IFI16, IFIH1, IFIT3, IFN1@, IFNA1, IFNA2, IFNAR1,
IFNB1, IFNG, IFNL1, IFNL2, IFNL3, IFNLR1, IFNW1, IGF1, IGF1R, IGF2, IGF2BP1, IGF2BP3, IGF2R, IGFBP1, IGFBP2, IGFBP3, IGFBP6, IKBKB, IKBKE, IL10, IL10RA, IL12A, IL13, IL13RA2, IL15,
IL16, IL17A, IL17RB, IL17RD, IL18, IL18BP, IL18R1, IL1A, IL1B, IL1RN, IL2, IL21, IL21R, IL22, IL23A, IL23R, IL25, IL27, IL2RA, IL3, IL31, IL32, IL33, IL33R, IL34,
IL3RA, IL4, IL4R, IL5, IL6, IL7, IL9, IL9R, ILK, ING4, INHA, INHBA, INO80C, INPP5D, INPPL1, INS, IPMK, IRF1, IRF3, IRF4, IRF6, IRF7, IRS1, IRS2, IRS4,
ITCH, ITGA2, ITGA2B, ITGA4, ITGA5, ITGA6, ITGA8, ITGAL, ITGAM, ITGAV, ITGB1, ITGB2, ITGB3, ITGB5, ITPR1, ITPR3, ITSN1, ITSN2, IVL, IVNS1ABP, JAG1, JAK1, JAK2, JAK3, JUN,
JUNB, JUP, KANK1, KAT2A, KAT2B, KAT5, KCNB1, KCNC2, KCNC4, KCNE1, KCNE2, KCNH1, KCNH5, KCNJ11, KCNJ6, KCNK9, KCNMA1, KCNN2, KCNQ1, KDM1A, KDM4B, KDM5B, KDM6A, KDM6B, KDR,
KHDRBS1, KHSRP, KIAA0586, KIF11, KIF18B, KIF2C, KIF3A, KIF4A, KISS1, KISS1R, KIT, KITLG, KL, KLF1, KLF2, KLF5, KLHL20, KLHL3, KLK1, KLK4, KLRB1, KLRK1, KMT2A, KMT2C, KMT2D,
KNG1, KRAS, KRT19, KYAT1, LAG3, LAMA1, LAMA3, LAMA4, LAMA5, LAMB2, LAMB3, LAMC1, LAMP1, LAMP2, LAPTM4B, LARS1, LASP1, LAT2, LATS2, LBP, LCK, LCN2, LDHB, LDLR, LDOC1,
LEFTY1, LEFTY2, LEP, LEPR, LETMD1, LGALS1, LGALS3, LGALS7, LGR5, LHCGR, LHX3, LIF, LILRB1, LIMK1, LIN28A, LINC-PINT, LIPC, LMAN1, LMNA, LMNB1, LMTK2, LNPEP, LOX, LOXL2, LPA,
LPL, LRP1, LRP2, LRP4, LRP5, LRP8, LRRC42, LRRK1, LRRK2, LTA, LTA4H, LTBR, LTC4S, LTF, LTO1, LUM, LVRN, LY96, LYN, LYVE1, MACC1, MAD1L1, MADD, MAGED1, MAGED4B,
MAL, MAOA, MAP1LC3A, MAP1S, MAP2K1, MAP2K2, MAP2K4, MAP2K5, MAP2K6, MAP3K1, MAP3K5, MAP3K7, MAPK1, MAPK11, MAPK14, MAPK3, MAPK6, MAPK7, MAPK8, MAPK9, MAPT, MASP1, MATN3, MAVS, MAZ,
MBD1, MBD3, MBD5, MBL2, MC2R, MCAM, MCFD2, MCL1, MCM10, MCM4, MCOLN2, MCU, MDK, MDM2, MDM4, ME3, MECP2, MED1, MED12, MED28, MEF2A, MEF2D, MEIS1, MELTF, MEN1,
MERTK, MET, METAP1, METRN, MFGE8, MGAT3, MIA2, MIB2, MICA, MICAL1, MICAL2, MICB, MICU1, MICU2, MIF, MIR1-1, MIR1-2, MIR100, MIR106A, MIR107, MIR10A, MIR10B, MIR122, MIR124-1, MIR125A,
MIR125B1, MIR125B2, MIR126, MIR130B, MIR133B, MIR137, MIR140, MIR141, MIR145, MIR146A, MIR155, MIR16-1, MIR17, MIR191, MIR195, MIR196A1, MIR200A, MIR200B, MIR203A, MIR204, MIR205, MIR208A, MIR21, MIR210, MIR214,
MIR22, MIR221, MIR222, MIR224, MIR23A, MIR27A, MIR296, MIR29A, MIR29C, MIR302A, MIR30A, MIR30D, MIR31, MIR3151, MIR326, MIR346, MIR34C, MIR367, MIR372, MIR373, MIR375, MIR425, MIR486-1, MIR497, MIR518B,
MIR541, MIR571, MIR591, MIR652, MIR675, MIR9-1, MIR93, MIR99A, MIRLET7A1, MITF, MKI67, MKNK1, MKNK2, MLC1, MLF2, MLH1, MLNR, MME, MMEL1, MMP1, MMP10, MMP12, MMP13, MMP14, MMP17,
MMP2, MMP26, MMP3, MMP7, MMP8, MMP9, MN1, MNDA, MPL, MPO, MPST, MRC2, MRE11, MRTFA, MSH4, MSH5, MSI1, MSN, MSRB1, MST1R, MSTO1, MSX2, MT3, MTA1, MTA2,
MTCH2, MTDH, MTHFR, MTO1, MTOR, MTR, MTRR, MTUS1, MUC1, MUC2, MUC5AC, MUC6, MUS81, MUSK, MUTYH, MYBBP1A, MYBPC3, MYC, MYCN, MYCNUT, MYD88, MYH10, MYH14, MYH9, MYLK,
MYO9B, MYOC, MYOD1, NAB2, NAGA, NAMPT, NANOG, NAPA, NAT2, NBN, NCAM1, NCBP1, NCBP2, NCF1, NCF1C, NCF2, NCK1, NCK2, NCOA1, NCOA3, NCOA6, NCOR1, NCOR2, NDN, NDRG1,
NDRG2, NECAP2, NECTIN1, NEDD4, NEGR1, NEK2, NELFB, NEO1, NES, NET1, NEU2, NEWENTRY, NF2, NFASC, NFAT5, NFATC2, NFATC3, NFATC4, NFE2L2, NFKB1, NFKBIA, NFYA, NGB, NGF, NGFR,
NHEJ1, NHERF2, NINL, NKX2-1, NKX2-3, NKX2-5, NKX3-1, NLRP12, NLRP2, NME1, NME2, NMRAL1, NMU, NOD1, NOD2, NODAL, NOS1, NOS2, NOS3, NOTCH1, NOTCH2, NOTCH3, NOTCH4, NOX1, NOX3,
NOX4, NOXO1, NPC1, NPC2, NPHS1, NPHS2, NPM1, NPPA, NPPB, NPPC, NPY, NPY1R, NPY5R, NQO1, NQO2, NR0B1, NR0B2, NR1H2, NR1H3, NR1H4, NR1I2, NR2C1, NR2C2, NR2C2AP, NR2F2,
NR3C1, NR3C2, NR4A2, NR5A2, NRAS, NRDC, NRN1, NRN1L, NRP1, NSD2, NSG1, NTF3, NTHL1, NTN1, NTN4, NTRK1, NTRK2, NTSR1, NUAK1, NUAK2, NUCB2, NUCKS1, NUCLEOLIN, NUDT11, NUDT5,
NUDT6, NUMA1, NUMB, NUP153, NUP210, NUP98, NXNL1, OAS1, OBSL1, OCA2, OCLN, OFD1, OGFOD1, OLA1, OLIG2, OLR1, OPA1, OPN4, OPRK1, OPRM1, ORAI1, ORMDL1, ORMDL3, OXT, OXTR,
P2RX3, P2RX4, P2RX5, P2RX7, P2RY1, P2RY12, P2RY2, PABPC1, PADI2, PADI4, PAEP, PAK1, PALB2, PAN2, PAN3, PARD6A, PARG, PARK7, PARP1, PARP10, PARVB, PATL1, PATZ1, PAX2, PAX3,
PAX5, PAX6, PAX7, PCBP2, PCDH10, PCGEM1, PCID2, PCNA, PCOLCE, PCSK2, PDCD1, PDCD1LG2, PDCD6, PDCD6IP, PDE2A, PDE4B, PDE5A, PDE6B, PDE7A, PDE9A, PDGFA, PDGFB, PDGFC, PDGFD, PDGFRA,
PDGFRB, PDIA3, PDK3, PDYN, PEAR1, PECAM1, PEG3-AS1, PEMT, PER1, PER2, PER3, PEX11B, PEX5, PF4, PF4V1, PGLYRP1, PGR, PGRMC1, PHAX, PHB1, PHB2, PHF2, PHF6, PHLPP1, PHLPP2,
PHPT1, PI3, PIF1, PIK3CA, PIK3CB, PIK3CD, PIK3CG, PIK3R1, PIK3R5, PIK3R6, PIM1, PIM3, PIN1, PINK1, PINX1, PIP, PIR, PITX1, PITX3, PIWIL4, PKP2, PKP4, PLA2G2A, PLA2G4A, PLA2G4C,
PLA2G6, PLA2G7, PLAAT2, PLAAT4, PLAT, PLAU, PLAUR, PLCD4, PLCE1, PLCG2, PLD1, PLD2, PLG, PLK1, PLK3, PLOD1, PLPP6, PLSCR1, PLTP, PMAIP1, PML, PMS2, PNKP, PNPLA8, PNPT1,
POC1A, POC1B, POFUT1, POLDIP3, POLE, POLG, POLH, POLL, POLR2A, POMC, PON1, POR, PORCN, POSTN, POT1, POU2F1, POU3F1, POU5F1, PPARA, PPARD, PPARG, PPARGC1A, PPARGC1B, PPIA, PPIB,
PPM1L, PPP1R12A, PPP1R13B, PPP1R14B, PPP1R1B, PPP2CA, PPP3CA, PPP3CB, PPP3R1, PPP5C, PRAME, PRC1, PRDM1, PRDX1, PRDX2, PRDX6, PREX1, PREX2, PRF1, PRKAB1, PRKACA, PRKACB, PRKCA, PRKCB, PRKCD,
PRKCQ, PRKD1, PRKD2, PRKDC, PRKN, PRLHR, PRNP, PROC, PROK1, PROKR2, PROM1, PROP1, PROS1, PROX1, PROZ, PRPF3, PRSS16, PRTN3, PSCA, PSEN1, PSEN2, PSIP1, PSMC5, PSMD10, PSME1,
PSMF1, PTBP2, PTCH1, PTCH2, PTEN, PTGDS, PTGER1, PTGER2, PTGER3, PTGES, PTGFR, PTGIR, PTGS2, PTH, PTH1R, PTK2, PTK2B, PTK6, PTK7, PTMA, PTP4A3, PTPN1, PTPN11, PTPN12, PTPN2,
PTPN22, PTPN6, PTPRA, PTPRC, PTPRF, PTPRZ1, PTRH2, PTTG1, PUF60, PXDN, PXN, PYCARD, PYCR1, QPCT, QSOX1, RAB11A, RAB18, RAB23, RAB3GAP1, RAB3GAP2, RAB43, RAB5A, RAB7A, RAB7B, RAB9A,
RABAC1, RAC1, RAC2, RACK1, RAD17, RAD18, RAD50, RAD51, RAD9A, RALA, RALB, RALGDS, RANBP2, RARG, RARRES2, RASGRF2, RASSF1, RB1, RB1CC1, RBAK, RBBP8, RBFOX1, RBFOX2, RBL1, RBL2,
RBP2, RBP4, RCAN1, RCHY1, RDX, RECQL, RECQL4, RECQL5, REL, RELA, RELB, REN, REST, RET, RETN, REV1, REXO2, RFX5, RFXANK, RFXAP, RGS2, RGS21, RGS4, RGS5, RHBDD2,
RHBDF2, RHO, RHOA, RHOB, RHOC, RIF1, RIPK1, RIPK3, RIPK4, RIT1, RLN1, RNASE2, RNASEL, RNF114, RNF14, RNF2, ROBO1, ROBO2, ROCK1, ROCK2, RORA, ROS1, RP2, RPA1, RPE65,
RPGRIP1, RPL11, RPL39, RPL5, RPLP2, RPS12, RPS14, RPS6KB1, RPSA, RRAS, RRAS2, RRBP1, RREB1, RRM1, RRM2, RRM2B, RTEL1, RTRAF, RUNX1, RUNX2, RUNX3, RXRA, RXRG, S100A1, S100A10,
S100A14, S100A2, S100A4, S100A7, S100A8, S100A9, S100B, S100P, S1PR1, S1PR2, S1PR3, SAA1, SALL1, SALL2, SALL3, SALL4, SAMHD1, SAMSN1, SATB2, SCARB1, SCGB1A1, SCLT1, SCN9A, SCNN1A, SCNN1B,
SCNN1G, SCUBE1, SCUBE2, SDC1, SDC4, SELE, SELENOM, SELENOS, SELL, SELP, SELPLG, SEMA3A, SEMA3B, SEMA3C, SEMA3F, SEPTIN11, SEPTIN2, SEPTIN6, SEPTIN9, SERPINA1, SERPINB11, SERPINE1, SERPINF1, SERPINF2, SERPINH1,
SERTAD1, SET, SETD1A, SETD2, SF3B1, SFN, SFTPA1, SFTPA2, SFTPB, SFTPC, SFTPD, SGK1, SGPP1, SH2B1, SH2D1A, SH2D3A, SH2D3C, SHANK3, SHARPIN, SHC1, SHH, SIGLEC11, SIRT1, SKIL, SKP2,
SLAMF1, SLAMF6, SLAMF7, SLBP, SLC12A2, SLC12A3, SLC15A1, SLC16A1, SLC18A2, SLC19A1, SLC1A2, SLC1A5, SLC22A3, SLC22A4, SLC25A12, SLC26A4, SLC27A4, SLC28A2, SLC28A3, SLC29A4, SLC2A1, SLC2A11, SLC2A4, SLC2A4RG, SLC2A8,
SLC2A9, SLC31A1, SLC35B2, SLC39A1, SLC39A3, SLC3A1, SLC3A2, SLC45A2, SLC4A1, SLC4A4, SLC51A, SLC51B, SLC5A5, SLC6A2, SLC6A4, SLC7A5, SLC7A9, SLC9A1, SLC9B2, SLCO1B1, SLCO1B3, SMAD2, SMAD3, SMAD4, SMAD7,
SMARCA1, SMARCA2, SMARCA4, SMG1, SMG5, SMG6, SMG7, SMN1, SMOX, SMPD1, SMURF1, SMURF2, SMYD3, SNAI1, SNAI2, SNAPC2, SNAPIN, SNCA, SNORD115@, SNORD3A, SNRPA, SNW1, SNX1, SNX2, SNX3,
SNX4, SOCS1, SOCS3, SOD1, SOD2, SOD3, SON, SORBS3, SORT1, SOX10, SOX2, SOX9, SP1, SP3, SPAG11B, SPARC, SPHK1, SPHKAP, SPI1, SPINK1, SPINT1, SPP1, SPRY1, SPRY4, SPTA1,
SPTLC1, SQSTM1, SRA1, SRC, SRD5A2, SREBF1, SRGAP2, SRGN, SRPK1, SRSF2, SSH1, SSRP1, SST, SSX1, ST14, ST6GAL1, STAM2, STAR, STARD3, STAT1, STAT2, STAT3, STAT5A, STAT5B, STAT6,
STATH, STC2, STIM1, STIM2, STK10, STK11, STK24, STK39, STMN1, STRA13, STRN, STUB1, STX6, STXBP4, SULF1, SULF2, SULT1E1, SUMO1, SUMO2, SUMO3, SUPT16H, SUPT3H, SYK, TAC1, TACR1,
TAGLN, TAL1, TARBP2, TARDBP, TAS1R1, TAS1R3, TBC1D32, TBCD, TBK1, TBX21, TBX5, TBXA2R, TCF3, TCF7L2, TCP10L, TCTA, TDRG1, TEK, TEN1, TERF1, TERF2, TERT, TET1, TF, TFAM,
TFAP2A, TFAP2C, TFF1, TFF2, TFF3, TFRC, TGFA, TGFB1, TGFB1I1, TGFB2, TGFB3, TGFBR1, TGFBR2, TGM2, TH, THBD, THBS1, THBS2, THBS4, THRA, THRAP3, THRB, TIGAR, TIMP1, TIMP2,
TINF2, TJP1, TK1, TLE1, TLE3, TLL1, TLR1, TLR10, TLR2, TLR3, TLR4, TLR5, TLR6, TLR7, TLR9, TMCC1, TMF1, TMPRSS13, TMPRSS2, TMPRSS6, TNC, TNF, TNFAIP3, TNFAIP6, TNFAIP8,
TNFRSF10A, TNFRSF10B, TNFRSF11A, TNFRSF11B, TNFRSF12A, TNFRSF13C, TNFRSF14, TNFRSF1A, TNFRSF1B, TNFRSF6B, TNFRSF8, TNFRSF9, TNFSF10, TNFSF11, TNFSF12, TNFSF13, TNFSF13B, TNFSF9, TNK2, TNKS, TNMD, TNNC1, TNNI3, TNNI3K, TNNT1,
TNNT2, TNPO1, TNPO2, TNR, TNS1, TOP1, TOP2A, TOPBP1, TOX, TP53, TP53BP1, TP53BP2, TP63, TP73, TPH1, TPM1, TPSAB1, TPX2, TRA, TRAF3, TRAF3IP2, TRAF4, TRAF6, TRAK1, TRAK2,
TRAP1, TRB, TREM1, TREM2, TRIB3, TRIM13, TRIM21, TRIM22, TRIM25, TRIM5, TRIM7, TRIP13, TRO, TRPC1, TRPC3, TRPC4, TRPC6, TRPC7, TRPM2, TRPM7, TRPM8, TRPV1, TRPV2, TRPV3, TRPV4,
TRPV6, TSC1, TSC2, TSC22D3, TSHR, TSLP, TSPY1, TTF1, TTN, TTR, TUBB1, TUBB3, TWIST1, TWIST2, TXN, TXN2, TXNDC17, TYMP, TYMS, TYR, TYRO3, TYRP1, U2AF1, U2AF2, UBE2K,
UBL7, UCA1, UCHL1, UCN3, UCP1, UCP2, UGT1A1, UGT1A6, UGT1A7, UGT2B10, UGT2B15, UGT2B17, UGT2B7, UHRF1, ULK1, UNC50, UPF1, UPF3B, URGCP, USF1, USH2A, USP22, USP7, UST, UTS2,
UTS2B, UTS2R, VANGL1, VANGL2, VASH1, VAV1, VAV2, VAV3, VCAM1, VCAN, VCL, VCP, VDR, VEGFA, VEGFB, VEGFC, VEGFD, VENTX, VHL, VIM, VIP, VIPR1, VKORC1, VPS13A, VPS26A,
VPS29, VPS35, VRK1, VRK2, VRK3, VSNL1, VTN, VWA5A, VWF, WARS1, WASF1, WASL, WDFY2, WDR62, WIPF3, WNT1, WNT11, WNT2, WNT3A, WNT4, WNT5A, WRN, WT1, WWOX, WWTR1,
XAF1, XBP1, XDH, XIAP, XIST, XKR8, XPC, XPO1, XPR1, XRCC1, XRCC4, XRCC5, XRCC6, YAP1, YES1, YWHAG, YWHAQ, YWHAZ, YY1, ZAP70, ZBED1, ZBTB16, ZBTB33, ZBTB7A, ZEB1,
ZEB2, ZFAND5, ZFAT, ZFP36, ZFP36L1, ZFP36L2, ZIC1, ZIC2, ZIC5, ZMYND11, ZNF350, ZNF521
